GO0030855 epithelial cell differentiation
Rattus norvegicus, miEAA, miRWalk GO mature

microRNAs (2):
rno-miR-494-3p rno-miR-29b-3p
